Compound: TRIDIHEXETHYL
Species: Homo sapiens
Database: DGIdb

Targets (4):
- CHRM1 (cholinergic receptor muscarinic 1): TEND, TdgClinicalTrial
- CHRM2 (cholinergic receptor muscarinic 2): TEND, TdgClinicalTrial
- CHRM3 (cholinergic receptor muscarinic 3): TEND, TdgClinicalTrial
- CHRM5 (cholinergic receptor muscarinic 5): TTD
